GO term: dopamine beta-monooxygenase activity
Species: Danio rerio
Database: Gene Ontology annotations
Description: Catalysis of the reaction: L-ascorbate + dopamine + O2 = (R)-noradrenaline + dehydroascorbate + H2O.
Identifier: GO:0004500
Synonyms: dopamine b-hydroxylase activity
Parent terms: is a oxidoreductase activity, acting on paired donors, with incorporation or reduction of molecular oxygen, reduced ascorbate as one donor, and incorporation of one atom of oxygen
Aspect: molecular function
Evidence codes: IEA electronic annotation

Genes annotated directly (2):
- moxd1l (monooxygenase, DBH-like 1, like): enables, IEA
- moxd1 (monooxygenase, DBH-like 1): enables, IEA
